Organism: Homo sapiens
Source: Harmonizome dataset CCLE Cell Line Gene Expression Profiles
Set type: cell line
Association: gene-cell line associations by differential expression of gene across cell lines
Measurement: gene expression by microarray

High expression (133):
- PKMYT1 (protein kinase, membrane associated tyrosine/threonine 1)
- CCNH (cyclin H)
- LMF2 (lipase maturation factor 2)
- DHX29 (DExH-box helicase 29)
- KIF20A (kinesin family member 20A)
- TRIM32 (tripartite motif containing 32)
- IL7R (interleukin 7 receptor)
- SPDL1 (spindle apparatus coiled-coil protein 1)
- DSN1 (DSN1 component of MIS12 kinetochore complex)
- VGLL2 (vestigial like family member 2)
- FAF2 (Fas associated factor family member 2)
- ZNF526 (zinc finger protein 526)
- C1QTNF2 (C1q and TNF related 2)
- TMEM109 (transmembrane protein 109)
- TMEM201 (transmembrane protein 201)
- CDH4 (cadherin 4)
- TSPYL3 (TSPY like 3)
- ISLR2 (immunoglobulin superfamily containing leucine rich repeat 2)
- CEP55 (centrosomal protein 55)
- RANGAP1 (Ran GTPase activating protein 1)
- ODAD2 (outer dynein arm docking complex subunit 2)
- RFT1 (RFT1 glycolipid translocator homolog)
- FERRY3 (FERRY endosomal RAB5 effector complex subunit 3)
- TUBB4B (tubulin beta 4B class IVb)
- MED19 (mediator complex subunit 19)
- SMTN (smoothelin)
- YY2 (YY2 transcription factor)
- ADRA1D (adrenoceptor alpha 1D)
- SNAPC1 (small nuclear RNA activating complex polypeptide 1)
- ATRIP (ATR interacting protein)
- FEM1C (fem-1 homolog C)
- TTC1 (tetratricopeptide repeat domain 1)
- MAGEC2 (MAGE family member C2)
- SLC27A4 (solute carrier family 27 member 4)
- IFNA16 (interferon alpha 16)
- PSMD5 (proteasome 26S subunit, non-ATPase 5)
- PCSK2 (proprotein convertase subtilisin/kexin type 2)
- RRM2 (ribonucleotide reductase regulatory subunit M2)
- SLC36A1 (solute carrier family 36 member 1)
- FITM2 (fat storage inducing transmembrane protein 2)
- RAD50 (RAD50 double strand break repair protein)
- GTSE1 (G2 and S-phase expressed 1)
- MICAL3 (microtubule associated monooxygenase, calponin and LIM domain containing 3)
- CIZ1 (CDKN1A interacting zinc finger protein 1)
- CENPI (centromere protein I)
- PRXL2C (peroxiredoxin like 2C)
- NSAP11
- HMMR (hyaluronan mediated motility receptor)
- PIGK (phosphatidylinositol glycan anchor biosynthesis class K)
- TMX2 (thioredoxin related transmembrane protein 2)
- PTCD2 (pentatricopeptide repeat domain 2)
- KCNE4 (potassium voltage-gated channel subfamily E regulatory subunit 4)
- RARS1 (arginyl-tRNA synthetase 1)
- NSRP1 (nuclear speckle splicing regulatory protein 1)
- MYPN (myopalladin)
- PTPRB (protein tyrosine phosphatase receptor type B)
- NTN3 (netrin 3)
- COL5A1 (collagen type V alpha 1 chain)
- SMAD5-AS1 (SMAD5 antisense RNA 1)
- SH3BP4 (SH3 domain binding protein 4)
- SLC2A6 (solute carrier family 2 member 6)
- SURF4 (surfeit 4)
- LENG1 (leukocyte receptor cluster member 1)
- C8orf48 (chromosome 8 open reading frame 48)
- CATSPERT (catsper channel auxiliary subunit tau)
- RAPH1 (Ras association (RalGDS/AF-6) and pleckstrin homology domains 1)
- SH2D4A (SH2 domain containing 4A)
- PRPF4 (pre-mRNA splicing tri-snRNP complex factor PRPF4)
- ZNF597 (zinc finger protein 597)
- HEXB (hexosaminidase subunit beta)
- SRFBP1 (serum response factor binding protein 1)
- TPX2 (TPX2 microtubule nucleation factor)
- KIF11 (kinesin family member 11)
- MTCL2 (microtubule crosslinking factor 2)
- ANLN (anillin, actin binding protein)
- LOC100289092
- ICMT (isoprenylcysteine carboxyl methyltransferase)
- MUL1 (mitochondrial E3 ubiquitin protein ligase 1)
- URM1 (ubiquitin related modifier 1)
- NTF3 (neurotrophin 3)
- AJAP1 (adherens junctions associated protein 1)
- GLE1 (GLE1 RNA export mediator)
- CCT5 (chaperonin containing TCP1 subunit 5)
- DYNC2I2 (dynein 2 intermediate chain 2)
- SAR1B (secretion associated Ras related GTPase 1B)
- SEMA3D (semaphorin 3D)
- CTSZ (cathepsin Z)
- CCNB1 (cyclin B1)
- AK5 (adenylate kinase 5)
- PLPP4 (phospholipid phosphatase 4)
- BAIAP2L2 (BAR/IMD domain containing adaptor protein 2 like 2)
- SLC41A3 (solute carrier family 41 member 3)
- HARS1 (histidyl-tRNA synthetase 1)
- LYPD6 (LY6/PLAUR domain containing 6)
- MAPRE1 (microtubule associated protein RP/EB family member 1)
- IK (IK cytokine)
- VIT (vitrin)
- M6PR (mannose-6-phosphate receptor, cation dependent)
- SNPH (syntaphilin)
- HROB (homologous recombination factor with OB-fold)
- CKS2 (CDC28 protein kinase regulatory subunit 2)
- ASB6 (ankyrin repeat and SOCS box containing 6)
- PCYT1A (phosphate cytidylyltransferase 1A, choline)
- FAM111A (FAM111 trypsin like peptidase A)
- EXOSC2 (exosome component 2)
- TOR1A (torsin family 1 member A)
- SH3RF3 (SH3 domain containing ring finger 3)
- FOXJ2 (forkhead box J2)
- CDC25B (cell division cycle 25B)
- SPTLC1 (serine palmitoyltransferase long chain base subunit 1)
- AP3B1 (adaptor related protein complex 3 subunit beta 1)
- MSANTD1 (Myb/SANT DNA binding domain containing 1)
- ZNF79 (zinc finger protein 79)
- SLC35G3 (solute carrier family 35 member G3)
- ZFP91 (ZFP91 zinc finger protein, atypical E3 ubiquitin ligase)
- ADGRE5 (adhesion G protein-coupled receptor E5)
- ATP13A2 (ATPase cation transporting 13A2)
- UBQLN1 (ubiquilin 1)
- AP1M1 (adaptor related protein complex 1 subunit mu 1)
- SMC2 (structural maintenance of chromosomes 2)
- CDCA2 (cell division cycle associated 2)
- CDC20 (cell division cycle 20)
- DRG1 (developmentally regulated GTP binding protein 1)
- NOL8 (nucleolar protein 8)
- RBM22 (RNA binding motif protein 22)
- ANGPTL4 (angiopoietin like 4)
- NUP214 (nucleoporin 214)
- AURKA (aurora kinase A)
- DNAJB1 (DnaJ heat shock protein family (Hsp40) member B1)
- IDO1 (indoleamine 2,3-dioxygenase 1)
- SLFN12 (schlafen family member 12)
- TBC1D23 (TBC1 domain family member 23)
- TMUB2 (transmembrane and ubiquitin like domain containing 2)

Low expression (172):
UQCC6, LINC00528, NR1H3, SCLT1, SMIM20, FCGBP, COL6A6, MMAB, MINPP1, ATP4B, ZNF296, MOAP1, EPS8L3, PNRC1, ZFP2, CDKN2A-AS1, DMAC2L, SLC9A3-OT1, KIR2DS4, INO80C, NOS3, SLC5A10, ANKS1A, ATAD1, PTEN,
RCHY1, C4orf33, PAGE4, ING5, BLOC1S4, C6orf62, OR8G1, RFX6, GPR32, VNN3P, KMT5C, LOC100652999, SGCZ, ZIC4, GP6, PMEL, NATD1, TBL1X, NDUFA10, FBXL4, STMN4, CHMP1B, CYLC1, DIP2B, SLC35A1,
B4GALT3, PCDHB18P, PDCD4, TFF2, FAM24A, ISCU, PPA2, CSRP3, PRUNE1, CYTL1, SLC6A3, PEX7, TBC1D21, PBOV1, PLA2G12A, TM7SF2, MYOZ2, TMEM25, DUSP28, CASC15, ATG4B, RAB5B, BLTP3A, MTERF4, TFCP2,
TRIM39, LOC100128554, C1RL, SLC18A2, G3BP2, UGT3A1, CASP9, CXCR2, SPTSSA, CXCL9, LY6G6F, TMEM272, COG6, SIRT5, ZNF468, SCD, INGX, CACNG5, CYP24A1, WDR59, MS4A5, ZNF35, FIBP, OR1A1, ZNF837,
ACTR6, PCDHAC1, HOXD11, PAMR1, CCDC17, NIPSNAP1, FKBP11, MDS2, PCDH12, AP1G2, SLC27A5, TNP2, SLC7A3, UBE2F, KRT78, SIPA1L3, ATP12A, C11orf40, LIN7A, ESRRA, TM6SF2, ZNF649, CSH2, IZUMO1, MSMO1,
MLH3, GDF5, RNF43, SDHAF4, C6orf120, SORBS3, TMEM182, CIB3, SNX31, SLC25A45, FGFBP3, TFCP2L1, ZNF821, DHCR7, BEND4, LTK, USP49, MAPKAPK5-AS1, COL25A1, ZFHX3, ASB1, FUT1, MYL11, IGLV9-49, USP21,
RAD9B, MAEL, GHRH, PTPN2, MAK, FAM186B, LMBRD1, HRG, ADAM21, TMEM232, OR2B2, PHYHIP, H3C1, SNHG32, LEKR1, TNFSF13B, ALDOC, UPK2, ATF7, ADH4, UPK3A, CTNNBIP1

Gene set: IGR39
